GO term: GID complex
Species: Homo sapiens
Database: Gene Ontology annotations
Description: A protein complex with ubiquitin ligase activity that, in Saccharomyces cerevisiae, is involved in proteasomal degradation of fructose-1,6-bisphosphatase (FBPase) and phosphoenolpyruvate carboxykinase during the transition from gluconeogenic to glycolytic growth conditions. It appears to play a broader role in cellular homeostasis and development in other species.
Identifier: GO:0034657
Synonyms: C-terminal to LisH complex; CTLH complex
Parent terms: is a ubiquitin ligase complex
Aspect: cellular component
Evidence codes: IBA biological aspect of ancestor; NAS non-traceable author statement

Genes annotated directly (11):
- RANBP10 (RAN binding protein 10): part of, NAS PMID:35682545; IBA
- MKLN1 (muskelin 1): part of, NAS PMID:35682545
- MAEA (macrophage erythroblast attacher, E3 ubiquitin ligase): part of, NAS PMID:35682545; IBA
- GID8 (GID complex subunit 8 homolog): part of, NAS PMID:35682545
- YPEL5 (yippee like 5): part of, NAS PMID:35682545
- WDR26 (WD repeat domain 26): part of, NAS PMID:35682545; IBA
- ARMC8 (armadillo repeat containing 8): part of, NAS PMID:35682545; IBA
- RMND5A (required for meiotic nuclear division 5 homolog A): part of, NAS PMID:35682545; IBA
- GID4 (GID complex subunit 4 homolog): part of, NAS PMID:35682545
- RANBP9 (RAN binding protein 9): part of, NAS PMID:35682545; IBA
- RMND5B (required for meiotic nuclear division 5 homolog B): part of, NAS PMID:35682545; IBA
